# negative regulation of interleukin-12 production

Organism: Homo sapiens
Source: miEAA, miRPathDB GO Biological process mature

microRNAs (1):
hsa-miR-198
